# transcription regulatory region sequence-specific DNA binding

Organism: Mus musculus
Source: miEAA, miRPathDB GO Molecular function mature

microRNAs (5):
- mmu-miR-713
- mmu-miR-135a-5p
- mmu-miR-135b-5p
- mmu-miR-2861
- mmu-miR-369-5p
